PMC10330983-ab-22-0432-Supplementary-Table-10.pdf-93-SOX1 SOX1
Homo sapiens, Enrichr library Rummagene transcription factors

Study: PMC10330983
Set type: gene sets mined from supplementary tables of open-access papers
Resource: https://rummagene.com/

Genes (11):
SOX1 SOX11 SOX6 SOX9 SPATA6L SPDL1 SPIRE2 SPON1 SPTA1 SS18L1 SSH1
